# U12-type catalytic step 2 spliceosome

Organism: Danio rerio
Source: Gene Ontology annotations
Aspect: cellular component
Evidence codes: IBA biological aspect of ancestor

A spliceosomal complex that contains the U12, U5 and U6atac snRNPs bound to a splicing intermediate in which the first catalytic cleavage of the 5' splice site has occurred. The precise subunit composition differs significantly from that of the catalytic step 1, or activated, spliceosome, and includes many proteins in addition to those found in the U12, U5 and U6atac snRNPs.

Genes annotated directly (1):
- rbm48 (RNA binding motif protein 48): part of, IBA

Identifier: GO:0071018
Synonyms: minor catalytic step 2 spliceosome
Parent terms: is a U12-type spliceosomal complex; is a catalytic step 2 spliceosome
